Fetal Development-L2-Liver-Myeloid Cells
Homo sapiens, Enrichr library Azimuth 2023

Set type: marker genes of a cell type
Resource: https://azimuth.hubmapconsortium.org/

Genes (9):
- ADAP2 (ArfGAP with dual PH domains 2)
- C1QC (complement C1q C chain)
- FYB1 (FYN binding protein 1)
- HBA1 (hemoglobin subunit alpha 1)
- HBA2 (hemoglobin subunit alpha 2)
- HBG1 (hemoglobin subunit gamma 1)
- HBG2 (hemoglobin subunit gamma 2)
- LGMN (legumain)
- MS4A7 (membrane spanning 4-domains A7)
